macula utricle
Danio rerio, ZFIN single-gene phenotypes, by affected structure or process

Portion of tissue that is a patch of thickened, pseudostratified epithelium in the inner ear, consisting of regular arrays of sensory hair cells interspersed with supporting cells. The macula utricle senses linear acceleration and gravity.  The macula utricle covers most of the floor of the utricle.

Identifier: ZFA:0000030
Synonyms: maculae utricle
Parent terms: is a macula; part of utricle
Aspect: zebrafish anatomy

Genes whose perturbation gives this phenotype (16):
- atp2b1a (ATPase plasma membrane Ca2+ transporting 1a): (hair cell decreased amount) WT + MO1-atp2b1a ZDB-PUB-090217-47
- cops5 (COP9 signalosome subunit 5): (has fewer parts of type hair cell) WT + MO2-cops5 ZDB-PUB-170921-10
- dhx38 (DEAH-box helicase 38): (decreased amount) dhx38<hzu20/hzu20> ZDB-PUB-250126-14
- dla (deltaA): (has extra parts of type tether cell) dla<dx2/dx2> ZDB-PUB-000201-15; (has extra parts of type immature hair cell anterior macula) dla<dx2/dx2> ZDB-PUB-000201-15; (has extra parts of type hair cell) dla<dx2/dx2> ZDB-PUB-000201-15
- emx2 (empty spiracles homeobox 2): (stereocilium bundle orientation macula utricle) emx2<idc5/idc5> ZDB-PUB-170308-6; (vestibular receptor cell stereocilium organization decreased process quality) emx2<idc5/idc5> ZDB-PUB-170308-6
- gfi1ab (growth factor independent 1A transcription repressor b): (cell population proliferation increased process quality) TU + MO1-gfi1ab + MO2-gfi1ab ZDB-PUB-200820-8; (hair cell decreased amount) TU + MO1-gfi1ab + MO2-gfi1ab ZDB-PUB-200820-8; (hair cell increased amount) TU + MO1-gfi1ab + MO2-gfi1ab ZDB-PUB-200820-8
- mcp1: (has fewer parts of type hair cell) WT + MO1-mcp1 ZDB-PUB-170921-10
- mir15a-1 (microRNA 15a-1): (decreased size) WT + MO1-mir15a-1 ZDB-PUB-090511-8
- mir18a (microRNA 18a): (decreased size) WT + MO1-mir18a ZDB-PUB-090511-8
- pax2a (paired box 2a): (has extra parts of type hair cell) pax2a<tb21/tb21> ZDB-PUB-000201-15
- pax5 (paired box 5): (hair cell irregular spatial pattern) AB + MO1-pax5 + MO2-pax5 + MO3-pax5 + MO4-pax5 + MO5-pax5 ZDB-PUB-061020-10
- rbm24a (RNA binding motif protein 24a): (disorganized) rbm24a<sdu28/sdu28>; s356tTg ZDB-PUB-201011-7
- sox10 (SRY-box transcription factor 10): (physical object quality) as11Tg + MO1-sox10 ZDB-PUB-140513-79; (physical object quality) WT + MO1-sox10 ZDB-PUB-140513-79
- sox2 (SRY-box transcription factor 2): (cell death increased occurrence) WT + MO2-sox2 ZDB-PUB-100105-8
- trmu (tRNA 5-methylaminomethyl-2-thiouridylate methyltransferase): (has fewer parts of type hair cell) trmu<zf3047/zf3047> ZDB-PUB-180824-10
- vdrb (vitamin D receptor b): (hair cell decreased amount) s356tTg + MO2-vdrb ZDB-PUB-160818-14
